# GMP salvage

Organism: Escherichia coli K-12
Source: Gene Ontology annotations
Aspect: biological process
Evidence codes: IBA biological aspect of ancestor; IDA direct assay; IEA electronic annotation; IMP mutant phenotype

Any process which produces guanosine monophosphate from derivatives of it, without de novo synthesis.

Genes annotated directly (3):
- gpt (xanthine-guanine phsophoribosyltransferase): acts upstream of or within, IMP PMID:820683 | involved in, IBA; IEA
- gsk (inosine/guanosine kinase): acts upstream of or within, IMP PMID:765747 | involved in, IEA
- hpt (hypoxanthine phosphoribosyltransferase): acts upstream of or within, IDA PMID:12070315; IMP PMID:765747 | involved in, IBA

Identifier: GO:0032263
Parent terms: is a GMP biosynthetic process; is a purine ribonucleotide salvage
